Pathological Neovascularization MP:0003711
Mus musculus, Enrichr library MGI Mammalian Phenotype Level 4 2024

Set type: genes associated with a phenotype
Resource: http://www.informatics.jax.org/

Genes (12):
Adam17, Anpep, Ecscr, Errfi1, Hpse, Il1rn, Naxe, Ppm1a, Relb, Robo4, Rpl24, Vldlr
